# maturity-onset diabetes of the young type 7

Organism: Xenopus tropicalis
Source: Alliance of Genome Resources disease annotations
Evidence codes: IEA electronic annotation

A maturity-onset diabetes of the young that has material basis in heterozygous mutation in the KLF11 gene on chromosome 2p25.

Associated genes (1):
- klf11 (KLF transcription factor 11): implicated via orthology, IEA based on KLF11 (Hsa)

Identifier: DOID:0111106
Synonyms: MODY7
Parent terms: is a maturity-onset diabetes of the young
